RPL15
Homo sapiens, Enrichr library BioPlex 2017

Set type: proteins that physically interact with the named protein or belong to its complex
Resource: http://bioplex.hms.harvard.edu/

Genes (31):
ACTB, ACTBL2, C1QBP, CLNS1A, CNBP, COPRS, CUEDC1, DCAF1, DICER1, GPATCH4, KLHDC3, MACROH2A2, MAGEB10, MDM2, MECP2, MYO18A, NAP1L1, NLE1, PDGFB, PRMT5, PSME3, PSME3IP1, PUM3, PWP1, RBM34,
RIOK1, RPL37A, RPS14, SPECC1L, TARBP2, UBE2O
